fatty-acyl-CoA biosynthetic process
Homo sapiens, miEAA, miRPathDB GO Biological process mature

microRNAs (1):
- hsa-miR-142-3p
